# renal tubule morphogenesis

Organism: Rattus norvegicus
Source: Gene Ontology annotations
Aspect: biological process
Evidence codes: IEA electronic annotation; ISO sequence orthology; ISS sequence or structural similarity

The process in which the renal tubule is generated by specification of cell fate, through the maintenance of cell polarity, regulated cell proliferation and morphogenetic cell rearrangements, shape changes and growth. A renal tubule is a tube that filters, re-absorbs and secretes substances to rid an organism of waste and to play a role in fluid homeostasis.

Genes annotated directly (4):
- Col4a1 (collagen type IV alpha 1 chain): involved in, IEA; ISO
- Hdac5 (histone deacetylase 5): involved in, ISO
- Mef2c (myocyte enhancer factor 2C): involved in, ISS; ISO
- Mtss1 (MTSS I-BAR domain containing 1): involved in, ISO

Further genes annotated to more specific terms (81):
Adamts16 Agt Bcl2 Bmp2 Bmp4 C2h1orf54 Cd44 Cited1 Commd5 Ctnnb1 Ctnnbip1 Ctns Dchs1 Dchs2 Dlg1 Dspp Eya1 Fat4 Fgf1 Fgf2 Fgf8 Fmn1 Foxd1 Gata3 Gdnf
Gli3 Gpc3 Greb1l Grem1 Gzf1 Hes1 Hes5 Hey1 Hnf1b Hoxa11 Hoxd11 Hs2st1 Hs3st3a1 Hs3st3b1 Ilk Irx1 Irx2 Irx3 Kif26b Klhl3 Lama5 Lgr4 Lgr5 Lhx1 Lzts2
Mir216a Mir216b Mir217 Myc Nog Npnt Osr1 Pax2 Pax8 Pbx1 Pgf Pkd1 Pspn Ptch1 Sall1 Shh Six1 Smad4 Sox8 Sox9 Tacstd2 Tcf21 Timeless Tmem59l Wnk4
Wnt1 Wnt11 Wnt4 Wnt6 Wnt9b Wt1

Identifier: GO:0061333
Parent terms: is a epithelial tube morphogenesis; part of renal tubule development
Child terms with annotated genes: nephron tubule morphogenesis (79); epithelial cell proliferation involved in renal tubule morphogenesis (5)
